Structure: superior horn of lateral ventricle
Species: Mus musculus
Database: Alliance of Genome Resources curated wild-type expression
Identifier: EMAPA:17773
Parent terms: part of lateral ventricle
Aspect: anatomical structure

Genes expressed here (3):
- Pecam1 (platelet/endothelial cell adhesion molecule 1): (TS26, immunohistochemistry) PMID:26646502
- Pgf (placental growth factor): (TS26, immunohistochemistry) PMID:26646502
- Vegfa (vascular endothelial growth factor A): (TS26, immunohistochemistry) PMID:26646502
